Set: Ganglioside GA2 (d18:1/12:0)
Species: Homo sapiens
Database: Harmonizome dataset HMDB Metabolites of Enzymes
Link: http://www.hmdb.ca/metabolites/HMDB04888
Set type: metabolite
Association: protein-metabolite associations by manual literature curation
Measurement: association by literature curation

Genes (10):
- NEU1 (neuraminidase 1)
- B4GALNT1 (beta-1,4-N-acetyl-galactosaminyltransferase 1)
- GM2A (ganglioside GM2 activator)
- ST3GAL5 (ST3 beta-galactoside alpha-2,3-sialyltransferase 5)
- LCT (lactase)
- HEXA (hexosaminidase subunit alpha)
- NEU2 (neuraminidase 2)
- HEXB (hexosaminidase subunit beta)
- GLB1 (galactosidase beta 1)
- NEU4 (neuraminidase 4)
